Organism: Saccharomyces cerevisiae
Source: YeastEnrichr library GO Cellular Component 2018
Set type: genes annotated to a Gene Ontology cellular component

Genes (31):
RPT6, RPN5, RPN6, RPN12, PUP2, RPT4, PUP3, PRE1, RPT3, RPN11, RPN1, PUP1, SCL1, RPN2, PRE2, SEM1, PRE6, PRE5, RPN8, PRE9, PRE3, RPN9, RPT1, BLM10, RPT2,
RPT5, PRE4, PRE7, PRE8, PRE10, RPN13

Set: cytosolic proteasome complex (GO:0031597)
